Gene set: NCIH747_LARGE_INTESTINE
Species: Homo sapiens
Database: Harmonizome dataset CCLE Cell Line Proteomics
Description: Colon Adenocarcinoma cell line (Cancer Cell Line Encyclopedia)
Link: https://depmap.org/portal/cell_line/NCIH747_LARGE_INTESTINE
Set type: cell line
Association: gene-cell line associations by differential expression of genes across cell lines
Measurement: protein expression by mass spectrometry

Genes (319):
PTGR1 GDF15 NDUFAF3 TMEM184C ANKRD44 RAB6C SCML2 SELENOS QDPR CPM RNF145 LIN54 COL1A2 TICRR SLC35A1 MIPEP DIS3L2 USP40 NOL12 CEP83 EVI5L MSRA RIPK1 ZDHHC21 APOA1
FBRS PRPSAP2 SELENOT PIGA TIMM21 SMARCB1 ALKBH8 CDKN2A PRKAG1 CHD6 PRMT3 OGA FLCN NUDT4 HINT1 LTV1 NUDT16 UBE2E2 ZFP64 PSMD7 NOSTRIN CREG1 INO80B LYSMD3 MTF2
HLA-A FUS CDC42 CRACD SART3 NT5DC1 PPIB ADAR TRIQK SFPQ LIMK1 TRUB2 HLA-B USP4 PTBP3 NAGLU ITM2C CCT5 FLII BPNT1 FDXR CINP ARL8B APBB1 FOSL1
SLAIN2 MYO5A TNS3 RIOK1 KDELR3 SRP54 TUBB3 TXN UQCRFS1 CSTB GRAMD1B KMT2A NPC1 GOLGA4 SNRNP200 GNPNAT1 SRP9 TUBB2A PIGH C1R SLC1A5 ARHGEF11 MAML1 WDR3 LIN28B
ISOC2 LIMA1 PDZD11 SLC25A29 ING3 GSTZ1 HYI WBP11 TGFBR1 PEX2 MED13L IRAG2 SMG5 PDE4DIP NOP10 APBA1 RBM28 CHFR SLC7A2 CYSTM1 JOSD1 PLG TCHH ARMCX2 GORASP1
CNRIP1 MAP1S MTMR9 GPBP1 PI3 AKR1B15 CTSH ZZEF1 UBE3A VDAC2 SYNPO2 CRIP2 MAP9 SYAP1 KHK PPID EIF3E IL13RA1 KRAS ACY1 CHAMP1 ATG5 TMEM267 FAM219A EED
SCRN3 GFOD2 TSPAN3 ZSWIM9 SUMO2 PGK2 DLGAP5 PACC1 S100P DKK1 MRPS18C DMXL1 P3H3 TSPO EIF4E2 MISO1 PSMB5 COMMD10 CA2 ZDHHC2 FTSJ1 FAM174A MPC1 VASN SSRP1
TSLIG3B KLF12 SND1 AMOTL1 GARS1 SNX16 SOX9 COMMD9 COG4 THBD KIF7 HEXIM1 DCBLD1 ATE1 GOLGA3 SULT1A1 NRGN TOMM70 CD2AP ACAT1 ATOX1 EXOSC9 FNBP1 CLSTN1 KIAA2013
TMX1 PABPC1 KATNB1 COPS7A PCBP4 BAZ1B DAPK3 SSBP1 SLC25A3 SLC52A2 PFKL ADAT2 SYS1 ANXA1 APP TRPT1 DGCR8 CPNE2 EIF5A2 DCTN2 KIF3C RCSD1 DHRS13 SPARC TPMT
PA2G4 IFITM3 WBP2 NELFB USP42 TPM3 RPL7A ARNT AMPH TMEM59 RUVBL2 SMARCA4 SDCBP RECQL5 KDM4A SUCLG1 GLA TMEM135 GRAMD1A UCHL3 TAF5 EIF3B AFF4 ARIH2 SUB1
UBE2K PLEKHO2 FBXO3 LMAN1 PLAT F8A1 DEAF1 STON2 REPS1 CCNK FBXO22 NHSL1 SCAND1 DCAF5 SLC29A1 VKORC1L1 GPRIN1 NUP160 VAC14 PIAS4 KPNA1 UBXN1 SPCS3 RPN2 L1CAM
ZNF22 TRAPPC8 XRCC6 MPST SCEL SPOUT1 UBXN6 PLCD1 BHLHE40 VSNL1 LIG1 ABCD3 SFSWAP SCPEP1 RAPSN PDPR COPS8 NDUFAF4 PPP6R1 PRADC1 GGA2 PAK4 CTCF GAS2L1 COX17
NUDT16L1 AATF DNASE1L1 GABPB1 BCLAF1 FIG4 HES1 PLEKHG2 HSPA14 ZNF282 GBA1LP CCDC47 SRGAP3 BORCS5 RRP9 TUBA1C ASMTL COL4A1 PDE12
